GO term: eukaryotic translation initiation factor 4F complex assembly
Species: Schizosaccharomyces pombe
Database: Gene Ontology annotations
Description: The aggregation, arrangement and bonding together of a set of components to form the eukaryotic translation initiation factor 4F complex.
Identifier: GO:0097010
Synonyms: eIF-4F assembly; eIF4F assembly
Parent terms: is a protein-containing complex assembly
Aspect: biological process
Evidence codes: IBA biological aspect of ancestor

Genes annotated directly (1):
- sce3 (translation initiation factor): involved in, IBA
